Organism: Homo sapiens
Source: miEAA, miRTarBase mature

microRNAs (41):
- hsa-miR-124-3p
- hsa-miR-129-5p
- hsa-miR-1291
- hsa-miR-135a-5p
- hsa-miR-135b-5p
- hsa-miR-142-3p
- hsa-miR-153-3p
- hsa-miR-30c-1-3p
- hsa-miR-30c-2-3p
- hsa-miR-3192-5p
- hsa-miR-32-3p
- hsa-miR-3680-3p
- hsa-miR-3688-3p
- hsa-miR-4255
- hsa-miR-4282
- hsa-miR-4292
- hsa-miR-4307
- hsa-miR-4477a
- hsa-miR-4477b
- hsa-miR-448
- hsa-miR-4480
- hsa-miR-450b-5p
- hsa-miR-4666a-5p
- hsa-miR-4689
- hsa-miR-4693-5p
- hsa-miR-4753-5p
- hsa-miR-506-3p
- hsa-miR-507
- hsa-miR-548c-3p
- hsa-miR-557
- hsa-miR-5589-3p
- hsa-miR-606
- hsa-miR-6731-5p
- hsa-miR-6775-3p
- hsa-miR-6788-5p
- hsa-miR-6791-5p
- hsa-miR-6878-5p
- hsa-miR-7850-5p
- hsa-miR-8062
- hsa-miR-8085
- hsa-miR-95-5p

microRNA set: AZF1
